GO term: negative regulation of mitophagy
Species: Danio rerio
Database: Gene Ontology annotations
Description: Any process that stops, prevents or reduces the frequency, rate or extent of mitophagy.
Identifier: GO:1901525
Synonyms: down regulation of macromitophagy; down-regulation of macromitophagy; downregulation of macromitophagy; negative regulation of macromitophagy
Parent terms: is a negative regulation of macroautophagy; is a regulation of mitophagy; is a negative regulation of autophagy of mitochondrion
Regulates: negatively regulates mitophagy
Aspect: biological process
Evidence codes: ISS sequence or structural similarity

Genes annotated directly (1):
- usp30 (ubiquitin specific peptidase 30): involved in, ISS
